Transcription factor: CREB3L2 (cAMP responsive element binding protein 3 like 2)
Species: Homo sapiens
Database: ChEA3 tissue library, innate immunity
Content: genes co-expressed with the factor in samples of this tissue

Co-expressed genes (299):
SLC12A6, MID1IP1, PI4KA, WASF2, RREB1, LASP1, DOCK5, PRKCB, TLN1, SEC24D, CARD8, SP1, ZNF318, TAOK3, MBP, BRPF1, ASXL2, ATP11A, TGFBRAP1, TRERF1, RFLNB, GFI1, MLXIPL, DUSP7, CBL,
ARHGAP17, ZYX, SLC25A40, FAM120A, PPIP5K1, SELENON, IGSF10, INSR, FBXO9, MED12, RUSF1, PRAM1, RAC2, MT-ND2, MAPK14, DNHD1, DGKZ, SRCAP, TATDN2P2, FLI1, ARMH1, MTND2P28, EDEM3, KCNAB2, ZDHHC3,
SRP72, MT-ND1, NXF3, ARHGEF1, EVI2B, DCAF8, KMT2D, FAM157A, EIF2A, RP11-206L10.2, ZNF609, NFATC3, ATP9B, MEF2D, SZT2, MTATP6P1, UHRF2P1, VWA8, PPP6R1, DUXAP9, STAC2, WDR26, RNF220, GIT2, LGALS8,
EP400, MCFD2, POLR2J3, IL17RA, DIAPH2, INPPL1, CEP152, MT-ND4, RNPC3, ARAP3, TGFB1, MYB, SRRM2, MT-CO2, CCDC15, SETDB2, PSME4, DOK3, SEC16A, RAB44, SND1, PRAME, TRAPPC8, DOP1B, DTWD1,
CTD-2010I16.1, MYSM1, UBE4B, EP300, GOLGA8R, ZNF804A, CLCA4, POM121, WASH5P, BAG6, CTC-471F3.5, TMEM164, MSN, ZNF384, SPDYE16, GOLGA8M, NCKAP1L, TPP2, DLX3, UBR2, RBM26, AP3D1, SORL1, SCAF11, PDP2,
TUBGCP3, ALOX5AP, EFCAB14, PRR12, AC139712.2, TUT7, MT-CYB, SERTAD2, ERLIN1, TAFA3, TIPE3, PTPN7, RPS6KA1, CCDC88C, CASS4, RNF125, P2RX1, CNOT1, PABIR2, KCNC3, LYST, SLC17A9, TIE1, TGOLN2, ZFP36L2,
EIF2AK1, P4HB, RHOBTB2, PDPR, ATP2A3, FYCO1, SLC9A1, MZF1, SEC31A, HOXA10, LIMD1, OXA1L, MT-CO3, PIK3CD, SLC22A15, USP2, OR7E7P, SYVN1, SRPRA, TTLL3, MYCBP2, PDE3B, WDTC1, ENOSF1, SLC1A4,
MT-ATP6, RP11-162G10.1, FANCE, GOLGA8N, GANAB, NIPBL, ROCK1, ZNF528, ZBTB7B, CRABP2, AC159540.14, ZMYND8, ADAM10, SLC10A7, ADGRA2, AP3M1, ATF6B, HNRNPA1P49, NFIC, ITPR1, NOP9, SPEN, PRRC2A, DNM2, AC006116.13,
PSD4, RP11-578F21.10, OR7E94P, APOC4-APOC2, INTS6, ERCC1, RP11-382B18.5, CEP192, OGG1, TMC8, MT-CO1, SLC45A3, ZNF518A, HERC2P9, SLC20A1, CDK12, PDPK2P, RNF44, SLC30A3, ACP3, MBD1, TNFRSF21, PACSIN2, CTSG, GRK2,
RBPMS2, EIF2S3, SATB2, RPL32P3, PHF8, ZNF37A, DIAPH1, PDCD6IPP2, AP4E1, TMEM63A, AC055876.1, AC021106.1, ITGA6, SETDB1, NOMO2, TIGD1, NSMAF, UTRN, KDM5C, HMGA1, NUFIP2, ITGAL, LDLRAP1, ESYT2, GFOD1,
TBL2, HOXA13, HOXA11, HOXC4, PXK, CEP85, MTND6P4, MTDH, ZNF621, AL365181.1, IQGAP3, MEF2A, DCAF12, STIP1, GLO1, KHDC4, GJB6, CCDC18, SLC23A2, SOHLH2, HOXA1, LENG8, HOXA9, MIS18BP1, TMEM214,
UQCRC2, STK38L, KCNH4, REPS1, SEPSECS, AMMECR1, PRKCA, PHF12, DDI2, PRRC1, TRPM7, ATG2B, SLCO4C1, CICP16, HOXC10, UBE2V1, CLEC2A, NUP210, BOD1L2, PPARGC1B, PIK3C3, ERMP1, SH3BGRL3, RP11-144O23.22
